Relations of Homo sapiens HMGA2 in MSigDB transcription factor motif sets, through Pathway Commons

HMGA2 has its expression controlled by CDX2; E2F1; FOXO4; HOXA4; LEF1; MAZ; MYB; MYOG; NF1; POU3F1; REPIN1; UBP1; ZEB1.